PABPN1
Homo sapiens, miEAA, NPInter mature

microRNAs (4):
- hsa-miR-423-5p
- hsa-miR-382-5p
- hsa-miR-144-3p
- hsa-miR-377-3p
